Organism: Homo sapiens
Source: Enrichr library TargetScan microRNA 2017
Set type: predicted targets of a microRNA
Resource: http://www.targetscan.org/

Genes (1635):
FLT4, CADPS, SPAST, VEGFA, OTUD6B, ACACA, RBM12, IGSF3, GOLGA6A, SMTNL2, PLEKHH1, NUDT12, EMSY, IKZF1, PTHLH, MUCL3, PRDM4, MXD1, BEAN1, PLAG1, PRDX2, NIBAN1, AFG2A, ARL1, DNAJB3P,
CAPN14, SETD7, PRLR, OR4N4, CROT, RFWD3, IGFBP5, ACVR2B, PRTG, ITGAV, GON4L, MTNAP1, AGBL1, BCKDHB, CAMK2A, RAB33B, HUNK, ZHX3, IGFBP7, DZIP1, ZNF22, HEYL, FREM2, KCNK10, SLC27A4,
ZNF320, CASTOR3P, SGMS2, CLXN, OTP, SLC12A6, TG, LHFPL3, KHNYN, KLF3, JAZF1, JADE1, OTX1, PSMA2, AASS, DGKI, RAB11FIP2, RSPO4, APOBEC4, AP3S1, BRWD3, NFAT5, RXFP2, GPR137C, PTAFR,
AGPAT4, PDZD7, ARGFX, TUT7, SLC1A1, F9, NUDT21, ALDH18A1, PCGF5, BSN, MBD1, DEMA1, TSPAN2, ZNF280B, EEA1, CCN4, FMO5, DVL3, EHHADH, EPB41L4A, OLA1, LRRC8B, TMEM151A, PNRC1, CREBRF,
SLC25A12, KCNJ6, PHACTR2, PLEKHG2, FRAT1, MDM4, SEC24A, TRHDE, MCTP1, LIF, INTS3, LINC02693, GFI1, WDR48, PYGO2, SLC5A12, POLR2K, ZSCAN4, FBXO22, PDAP1, TBCEL, RNF125, TRIM4, XPO4, CERS5,
FAM131B, TRMT11, CGRRF1, PRR27, ITPRIP, TXLNB, AHCYL2, ALDH5A1, FCRL4, TM9SF3, ARHGAP5, HECTD2, TAF9B, RFT1, FAXC, FBXL5, STX17, DCAF8L1, COL19A1, CHMP3, CCDC174, EEIG2, CFLAR, MAGOHB, GMEB1,
PDLIM5, GPR26, LRATD1, PRRG1, SLC14A1, CD302, POU4F2, CDKL3, POLR3H, FBXL17, TMEM106B, UBE2D4, NXPE3, PARN, SPCS3, KCTD4, ADAM33, UTS2B, CCP110, WWC2, LRP6, NBPF15, YME1L1, REM1, TTK,
ZNF618, ZNF660, PGM5, RIOX2, TWSG1, ZNF28, KANK4, CD84, FERMT2, POM121L12, TGFBI, MKRN1, ZNF580, PPM1H, POU3F2, GFRA1, ARSB, ZNF551, ABCC9, ZC3H12D, SLC31A2, TRPM6, PAX4, NOTCH1, BTN2A2,
DCTD, IGF2BP1, SRSF9, MAFK, MAPT, LRRFIP2, DCLK1, OR2H1, HAPLN1, RNF122, CEP55, SYT11, MAPK9, GRM1, OAF, MDGA1, FAR1, C12orf75, PAX6, RPGR, KRTAP7-1, TMPRSS11BNL, ZNF623, RAG1, CDC42BPA,
BMP2, SPRYD7, VSIG1, PSD3, CTSC, RAB2A, TMSB4Y, IGF1R, POGZ, RELL1, ARL4A, RGS5, STRN, HEBP2, MIPOL1, MLEC, CUL2, SERF1A, ASB9, SNX5, DDTL, MATN3, SEC22C, AP4S1, DNAJB9,
DOCK4, RAG2, CNTLN, FAM120C, SOCS4, AIRIM, TNRC6A, SERINC1, LINC01600, WSCD1, HEPHL1, TPSD1, PLSCR4, GLOD4, ZNF250, ADAMTS9, HTATSF1, JAKMIP3, TMEM38B, COG6, ZNF266, KCNA5, HEATR5A, MIR646HG, PLPP5,
C8orf34, PIK3AP1, SLC6A20, MMAB, CIAO2A, CASK, ATP6V0A1, NAV1, TVP23B, GNL3L, DPH3, VAMP7, MXRA5, ASIC1, BLOC1S6, NUDT16, PCDH11Y, RUNX1T1, PDK3, ITGB8, GPRC5A, SERINC5, BID, HLF, BACH2,
PTGS1, DLGAP2, SAMSN1, TAS2R13, IFI16, IQCJ, GOLGA6B, SHE, ZDHHC23, FUT9, ZNF468, ZC3H6, KAT7, NANP, STAC3, CDHR5, PABIR3, GRK1, STYX, ATP11C, ODF2L, STAG3L4, TIFA, PIKFYVE, ICA1L,
RBMXL2, GDPD1, PTGR3, TYW3, FRMD7, SLC12A8, RHOQ, PDS5B, TMEM26, PPP1R14C, SAMD4A, ZNF518B, MDM2, ANXA6, CCDC170, PRKCI, PTPRR, ZNF33A, CTDSPL, SASS6, AGL, FYTTD1, CEP41, STK35, PPM1B,
TLR7, GGA3, ZNF816, MTARC1, C10orf67, TUSC3, EXTL2, TTPAL, FRA10AC1, CCNG2, CHRNB2, TSPAN9, STC1, ZFP14, RGS21, LHFPL6, ABCB8, UQCRB, RBMY1E, FBXW11, FOXO3, EMILIN2, CCDC140, HMGXB4, ULK2,
TPCN2, MS4A15, GRIA4, TMEM203, CTSE, ACVR1C, SEC62, TMPPE, WDR7, NUDT3, PDE11A, FPGT, VEPH1, LMO2, RBMY1J, MUC15, ONECUT2, ARHGAP29, STXBP5L, RCHY1, SP110, CFAP91, KIDINS220, NECAB1, WNT10B,
CMYA5, KCNJ10, TMPRSS11D, C1GALT1, A1CF, DEFB118, CRPPA, KANSL1L, F11R, SNAPC1, NAALADL2, PDE6A, MATR3, SLCO1A2, NCOA7, AP1S2, FGF2, CYP4F2, WDR36, FOXN2, RALGPS1, GOLGA6C, RBBP9, ESRP2, TSC22D1,
C4orf46, LTBP1, MED14, ZNF491, APOL6, CAPZA1, TMEM161B, OPALIN, FGF9, PURB, TIA1, HSDL1, RPS10-NUDT3, JAKMIP2, ABCB5, SH3TC2, REEP3, ZBTB4, TRDMT1, PCDHA10, RABIF, ZBTB38, TBL1XR1, ST7L, PTRH1,
AKAP11, RLIM, STK4, ARL6IP6, SPTBN1, PPIL6, DCAF17, SLC1A2, G3BP2, ELOA, CADPS2, KATNAL1, SLC32A1, ZNF470, DPPA2, FBXO27, ERLIN2, ZNF761, ADH1B, MAP7D3, OTULIN, VAMP4, LRRC58, LRRC8C, NCOA3,
AQP3, CTNNA3, ZNF84, USP9X, CGNL1, ERICH3, SLC30A8, AK4, CNTD1, CSMD3, CPLANE1, FAM13A, PNMA5, ZBTB6, CELF3, KDF1, RUNX2, C11orf58, N4BP2, CD164, DRC8, FBXO21, EVI2A, JMY, LRRTM3,
ALPK3, PTGFRN, COX20, UTP14C, YES1, MCF2L, OPCML, PPM1A, AHSG, EDA2R, GCLM, LRPPRC, PDE5A, RASGRP3, PANK1, TNFSF15, AP3M2, RFLNA, MANBAL, ERO1B, ZNF10, IRAK3, PPP1R12B, SWSAP1, TTC4,
LYRM7, PLCXD3, EGF, CUL3, RCC2, EGR3, DNAJB7, BAZ1A, MALL, INTS6, RHOA, ATMIN, AMMECR1L, ACSM2A, PIK3R3, SLC6A19, ZSCAN22, SMAD2, MYOM1, IMMP2L, MFAP3L, WARS2, LOX, LYRM2, TXNL1,
SAMD5, MITF, SPIRE1, CSTF2T, GATC, ACKR4, PTPRB, AQP2, NATD1, CIMAP1A, LTBP2, CMPK2, FAT3, MCCC2, TPP1, IPO8, APBA2, PDCD2, GAB1, KIF5A, RPS6KB1, BAG4, FMNL2, PLCL2, PPIL4,
PRKCQ, GCC1, CCL28, EEF1A1, SIRPB2, TXNDC9, MMACHC, GJB3, PARP9, RIOK2, FOXO4, LGALSL, ZFP37, SLC16A1, PTCHD1, MRPL35, SMYD1, CHIC1, KCTD12, PRKD3, SNX18, AREL1, ANKRD28, IRF2BPL, PALLD,
PRSS12, CSMD2, COL5A2, SNRNP27, PCDH11X, CA10, CEP68, LRP8, BCAT1, NPVF, GCC2, ABAT, ZNF711, FAM241A, FYB2, YTHDC1, CHGB, GABRA4, PDCD6IP, BTBD9, GTPBP10, ZNF766, PCDH18, SLFN13, CILK1,
SNX30, AFDN, STC2, RALGPS2, MED13, NDUFAF3, PTBP2, ALG13, RBMY1D, AP2A2, KRTAP4-1, SEPTIN3, OPRM1, PLXNA2, BMP3, CYP2S1, NDUFAF1, FAM133A, CAPRIN1, DISC1, LRRC55, ATP5MC3, PDLIM2, AMPD3, BBS2,
ZNRF2, LDAH, KIF16B, PKHD1, P2RY13, PM20D2, ABL2, SOX14, RIOK3, RTL3, RAB11FIP1, EIF5A2, POLH, XRN1, SLC23A1, VTCN1, MTRNR2L5, TVP23C-CDRT4, COL15A1, PDIA3, NUBPL, SPPL2C, IQCH, DSEL, THRSP,
CDRT4, ANXA4, ZYG11B, THAP2, SLC7A11, TMEM212, NEK1, PGRMC1, ANGPT2, APRG1, LHX6, ZMAT3, IYD, TCEAL1, RIN2, THEMIS, MCTS1, SLC35A3, ZFAND1, STAM, VPS54, ZNF264, ZKSCAN3, DNAJC10, SP4,
CCSER2, RBM34, SLC6A6, CNOT7, REV1, GRAMD2B, PCDHA3, HNRNPR, PAPOLG, SETDB1, GSKIP, TIMM10B, UBQLNL, PTPRD, NELL2, MCTP2, GRK3, PLXNA4, UBR2, NFX1, ALG10B, NBPF11, EFR3A, SELENOI, LINC03122,
SLC38A10, NEDD1, C14orf93, HNRNPLL, FRMD6, PCDHA12, NDUFV3, HOOK3, GUCY1A1, ZNF536, ARHGEF12, PCDHA9, ZBTB1, THY1, ADIPOR2, GABRB3, UTP15, SRSF1, ZNF286A, ARHGEF38, VEZF1, CDC7, PCDHA8, PRR18, SLC26A4,
ATG13, ACER2, APLP2, OSBPL8, HAUS2, RBMY1F, AKAP19, TNRC6B, RASGEF1A, PCDHA2, C9orf40, C3orf70, YAF2, MRTFB, BBX, RIMKLA, ZNF146, NDUFAF4, TNFRSF11B, DEPDC1, ZNF860, ZHX2, ESRRG, STARD13, VIPR2,
GGA2, SLC10A7, NR1D2, SLA2, TET2, KLHL24, CIMAP3, ACSL5, UBE2D1, NSUN5, SULT4A1, SLC30A9, PCDHA11, PCDHA1, PSME4, PAQR8, SMPD3, ZKSCAN8, LILRA6, CEP43, ZNF585A, SLC9A2, TBC1D16, CCER1, SLAIN2,
ZNF557, MOB3C, RNF144B, CREBL2, SRSF2, BTBD3, AKAIN1, N4BP3, NUGGC, RPRD2, COX15, TMEM70, CNR1, PTCD3, CXCL8, IL6ST, HGSNAT, MANEA, NME9, PKP2, HS2ST1, STAM2, COL4A3, PDE3B, GOLGA6L10,
PCDHA13, BBIP1, BCL11A, ZNF670, PPARGC1A, TRAF6, NAA50, HTR2C, HLA-DQA1, ACVRL1, PCDHAC2, MAF, KRT4, CHML, SYT15, ANKIB1, DNAJA2, DOCK9, RHOBTB1, REST, BPNT2, WIPF1, BMP6, TMEM229B, LRRFIP1,
SHFL, NFIA, MAPK6, DIAPH2, BMPER, ZNF655, C5orf24, NRG1, MYL1, GNB4, ARHGEF35, P2RX7, VASH2, SEMA3F, UBE2W, ZPLD1, RFXAP, BRWD1, MPHOSPH6, HLA-DQA2, RBMS1, SCAMP1, LAMP2, TCF7, MON2,
SEC61A2, TFAP2B, SLC5A6, WASHC4, PSG1, PARP11, RUSC2, DNAJC24, ZNF689, KCNRG, SLITRK4, ZDHHC2, GULP1, HNRNPU, PPM1E, KIAA0040, RO60, PTP4A1, ZNF564, FUT1, FGG, BHMT, KCTD9, GPATCH2, FSTL5,
GOLGA8B, AKR7L, C20orf96, FADD, LNPK, SCAF8, CD8A, DCANP1, LSMEM2, CPD, ZNF680, NRK, PCDHB10, RBMS3, TMEM170B, SPIN1, TBC1D8B, MICB, SLC19A4P, LIPJ, METAP1, MTMR9, BAAT, THUMPD1, ZNF793,
ZXDA, GOLM2, CHCHD4, WDR72, SERPINA5, DRP2, CXCR2, CYP3A43, CYTH3, BMPR1B, RIBC1, CD40LG, NYAP2, LMX1A, ANK3, CASP10, CCT5, ALS2, LIMCH1, SAXO2, ITIH5, NUP50, NRXN1, CBFA2T2, KLHL15,
ERC2, KCNJ13, CSN1S1, KPNA4, TANGO6, ZNF555, RIMBP2, GCM2, METAP2, PLXDC1, TCF12, SEMA3A, FGF13, PATE2, FUCA1, USP37, PARP8, LSG1, ARHGAP20, GNRHR, SP1, HOXB7, ETV1, CCN3, RSL24D1,
LNPEP, AJUBA, SIK1, HIBCH, RRAS2, ANK1, FXYD6, RNF187, ZNF488, DPY19L4, TGFBR3, EHF, ASB14, TXNDC16, CCNL1, H2BC12, NETO1, VPS37A, RAB40B, DTHD1, ZNF503, CCNG1, NAPEPLD, RNF103, NKAIN2,
ZNF230, PAX7, ACP3, GNL1, POLR3A, CYP4F3, GPD2, ZNF501, AFF3, PSAT1, UCP3, HOXA13, PTPN2, DAAM2, PCDHAC1, SGO1, PGAP1, TEX261, SYNPO2, TRMT9B, TMEM33, IL33, CCDC62, NME6, DCAF7,
PPBP, RASGRP1, GALNT11, EPHA7, GPM6B, SLC39A8, PCSK6, HCN1, MRGPRX2, E2F5, MRPL20, UBE2B, PPP1R16B, TSHR, KRT222, RIMS3, SLC9B2, ABCF2, FARP1, CACUL1, CERT1, ITGBL1, GOLGA6L9, BTBD7, SERPINB7,
ATPAF1, PDPR, UNC5C, ADCYAP1R1, CYP11B1, TRIM32, ADAM11, RNASE11, SYNCRIP, KRT34, LRBA, E2F7, VIT, PGPEP1, CASC3, TBC1D4, PABPC5, ACAP2, ARHGAP32, BTLA, SLC22A4, ZBED2, PTBP3, PAFAH1B2, TMF1,
GNG12, VANGL1, CTR9, GDAP2, ROR1, DNAJC6, MRAP2, APOOL, PBX3, BTN3A2, EVI5, GOLGA8A, VOPP1, MLX, PSIP1, UNC5D, RBMY1A1, PBX2, CYP20A1, STXBP5, SCCPDH, AADACL2, ZNF512B, NHS, B4GALT6,
CFAP418, RIMOC1, TOR1AIP2, PRKX, CRP, EDNRB, CCSAP, STN1, SCN4A, TCAF1, CNKSR3, COL6A6, LRP11, CBL, MEGF11, MEGF6, TSPYL5, ZNF449, CDR2, CDV3, CD47, CDHR1, RASSF8, LDHA, SLC6A15,
OSTC, HK2, SETD6, NRAS, CHL1, RPS6KA3, B3GALNT2, SLC24A4, KDM2B, ZNF223, PRKDC, RSBN1, ABCE1, NOVA1, LIX1, POGLUT3, FAHD1, SPTB, CCNYL1, ST8SIA4, NCBP2, GLYATL2, CCBE1, ZDHHC20, TSLIG3A,
CYP2C18, B3GNT5, XPR1, NQO1, ODAPH, ZNF805, FCRL5, ZC4H2, SLC9A8, WDFY2, SMAD5, ERC1, EPHA4, SUV39H2, EIF4EBP2, CYLD, SLC38A4, ZFP91, LRRC20, USP45, LPL, LINGO4, AWAT1, JMJD6, ERP27,
EDRF1, ADIPOQ, STAT3, HSBP1, SORBS2, IAH1, SLC4A8, ATP8B4, IPMK, SCGB3A1, SLC7A14, SAP30L, UEVLD, CHD9, N4BP1, RAB3B, APC, DIO3, AFF2, SEMA3E, TCEAL9, THRB, KIF11, TMEM217, LSAMP,
CYP2U1, AGFG1, POMP, FMR1, NIFK, SLC7A6, LYVE1, FAM174B, UGT2A3, SMAD4, GRIP1, INPP4A, SETD2, EXOC2, RNF115, TACC1, AKIRIN1, PCDH7, ERMN, CPSF7, ADAMTS13, MBNL3, ATP8B2, KLHL41, TRIM66,
ILF3, FNDC3A, TMTC3, ITGB1, TPM3, ZNF667, CISD2, MYO6, SLC11A2, TP63, ST6GAL2, SRSF11, GET1, ABCA1, GOLPH3, DNM3, PROSER1, SH3BGRL2, STRIP2, RBMY1B, HTR5A, ATP6V1A, ZDHHC15, FPR3, ORC2,
GLIPR1L2, USF3, EDAR, EVI2B, TRA2A, MED31, RNF149, DGKB, LPIN2, MTPAP, OPN3, BEND7, SCRN1, MTUS1, DNAJC15, ERG28, ANAPC7, PHF14, MRRF, PALM2AKAP2, SLC19A2, MED29, PDE8B, PABIR2, NLRP1,
COPS7A, TRARG1, OPA3, KRTAP20-3, FGD4, NKIRAS1, PCDHA7, GRSF1, ETS2, SEC63, KLHL29, DENND1B, IDS, RALGAPA2, GALNT13, GNPAT, COL14A1, C22orf46P, XPNPEP3, PRRC2C, AK7, TBC1D30, SLIT1, NSUN7, ATP2B4,
SPRED1, USP12, TRIM71, RPL10, AKR1E2, AQP1, AMACR, RCBTB1, PIK3R2, ETS1, ERH, MBOAT4, CRX, GGT7, ZFHX4, RNF103-CHMP3, PGBD5, RCOR3, PRUNE2, SLC25A4, HIF1AN, GDF5, IGF2BP2, GRAP2, IGF1,
FERMT1, MR1, DBT, ZFP28, FGD6, VPS53, PLAAT5, PDK4, STARD7, RORA, CAPZB, ZFP82, ZFAND5, CLINT1, ENTPD7, IFT46, SLC35F1, SVIL, MDFIC, DPH6, TANC2, PRKAA1, ZNF22-AS1, MMGT1, ZNF322,
MTURN, NAA25, C1QTNF2, KTI12, CUL5, SEC14L5, TMEM117, STK38L, ZNF652, IFNAR1, TMEM263, UFM1, SUPT16H, ZNF268, NRIP1, ADRB2, LZTS1, RHBDD1, ZNF333, KCNAB2, ZFHX3, JAGN1, CCDC50, TM2D2, PLCL1,
CD1C, ULBP1, LYSMD3, TNFRSF9, INSL3, PCDHA5, CACNG8, FREM1, ZNF609, TXLNG, VAPB, P2RX1, DPYSL5, DRC9, GOLGA6D, COPS3, MIGA1, MAVS, APLN, TRAF5, RGS13, LDLRAD1, NTRK2, NSL1, SPSB4,
ZNF587, ITPRIPL2, RPS6KL1, COG5, DOCK8, GEN1, RNF111, CD177, PHC3, KLLN, EXOG, TTC17, TPRX1, HMGCR, ZNF200, NFASC, CLUL1, STK17B, ST8SIA1, CCDC14, NUTM2D, EMCN, TPRG1L, MSX1, PLEKHA2,
PCDHA6, NPR3, CDC42BPB, LINC02902, SCP2, CDC73, TATDN2, RNGTT, EIF2S3, WDR26, TMEM47, ATP8A1, ZNF331, USP9Y, ANGPTL5, MAGI3, KLRG1, ZDHHC3, ANTXR2, APBA1, PLCD4, PRIM2, TNFRSF19, AP4M1, MYCT1,
KIRREL3, ZDHHC21, SVOP, SPTLC1, MAPK11, NUDT10, PRKAG2, NKX3-2, MTRR, ZNF813, FEZ1, BUB3, OTUB1, HYCC2, PNMA3, PPTC7, EBF3, RAP2A, CLEC12B, FKBP1B, CLIP1, KIAA1549, PPFIA2, PGR, SLC10A4,
SLC16A4, CDK19, ANGPT1, SLC22A15, SBF2, TTC39C, TMEFF2, NAP1L1, GABRB2, TRIP4, ZDHHC8, ADAM22, ARL14, SDK2, MMP8, ZNF148, EFNB2, ZNF678, PYROXD1, CLSPN, PHIP, LY75-CD302, UBN2, GPR176, PCDHA4,
ACER3, TVP23C, RNF170, USP1, MLH3, LRRTM2, SDE2, AHDC1, PRTFDC1, TSPYL1, KICS2, PLN, SRGAP1, NAA38, ELOVL4, IKZF2, TP53INP1, SPRY3, PDE8A, BACH1, MPRIP, IREB2, CA12, ATG12, PIWIL4,
DCUN1D5, TTC33, CHAC1, CRISP3, CRBN, LEMD3, HHAT, METTL8, RAPGEF6, LSM11, BDP1, ATP1A2, POLR3G, F11, OSBPL1A, MEDAG, IMPACT, GCNT1, HELZ, MAP3K21, PTGER3, EFEMP1, ZC3H12B, AAK1, DCC,
H2AZ2, ABLIM1, TFEC, POLR1F, PDP1, BAZ2B, SERF1B, AKAP12, CNOT6, PRSS46P, RANBP3L, MAPK14, SOWAHA, MARK1, GSK3B, NEK6, RAP2C, C8orf58, UQCRQ, PRMT2, EIF2S2, NEGR1, ZNF704, HAPSTR1, FCHSD2,
CENPE, PIP4K2A, ESF1, MAP3K13, ARSI, STS, GLCE, PHF20L1, IFRD1, KIF1C, NOL4, CDON, DIRAS2, TMED7, IP6K3, TMEM64, PUS7, GPX3, SUN1, JAK1, GOSR1, KCNN3, NDC1, USH2A, PTPRT,
UBE2G2, C9orf152, KLHL3, DNAJC5B, PPP1CB, CEP85L, SIRT5, TMEM95, TRAK1, GJA3, TNFRSF10B, ARPP19, PHKA1, ITCH, FMNL3, PARVA, QTRT2, MMEL1, KCNQ5, RANBP10, ZNF676, LRRC57, CNOT11, PLK2, ARHGAP6,
CARNS1, CD274, TACR1, ZBTB39, SCARB2, UNC119B, CNNM4, BEND4, BLMH, CDK6

Gene list: hsa-miR-3935
